Transcription factor: RBSN (rabenosyn, RAB effector)
Species: Homo sapiens
Database: ChEA3 tissue library, breast
Content: genes co-expressed with the factor in samples of this tissue

Co-expressed genes (300):
VHL ZC3H14 CCDC174 ZNF623 FGD5 FANCD2 ZYG11A METTL6 SCAI PCDHB13 PTGR2 EAF1 ZNF724 NUP210 CPSF2 NR2C2 CTD-2245F17.3 DTWD2 ZNF8 ZNF619 ZNF675 ZNF564 ZNF250 ZRANB3 RBM23
KRABD5 PHC3 TYW5 ZNF850 STYX ZNF772 COL6A4P1 ZNF252P ZNF765 ALDH6A1 MOCS3 GAPVD1 PHLPP2 MAPKAPK5 C5AR2 FITM2 AMZ1 VPS33A ZNF726 SPATS2 ZNF639 DET1 XPNPEP3 ZNF595 BMPR1A
ZGRF1 HLCS SEC22A TOGARAM1 ZNF566 ZNF736 TAMM41 METTL2B USP37 SPRING1 SYNJ2BP TOR1AIP2 ZNF283 DZIP3 TBC1D5 USP6NL ATP6V0A2 DPY19L4 DHODH SMG1P7 SLC9A2 INIP STEEP1 RP11-570L14.1 CHRNA5
USP8 LINS1 HYKK INTS2 ZFP90 RAB21 MGA SPECC1 CIPC AFG2A GAN KICS2 IFT22 ZNF329 PEX13 TMEM116 LSM11 CCDC125 BRI3BP DTD2 RP11-804M7.1 TMEM192 PAPOLG ACBD7 IGDCC3
MPHOSPH9 WDR89 AC136289.1 ZNF669 PANK1 BCAS4 MED13 ZNF431 DDX19A ZFP14 WDR31 PCDHAC1 IBTK METTL2A SENP5 CFAP206 CCSER1 C2orf15 AVL9 EML1 PLCXD1 SLC9A7 RP11-10O17.1 ZNF347 PCDHGA1
ZFYVE26 NCAM2 MTX3 ZBTB25 ZNF620 DPY19L2P2 QTRT2 ZSCAN2 CBX5 CACNG8 DDX6 VSIG10 MARVELD2 ZNF2 SIX4 ZNF674 MPP7 CRCP FAM120C DNAL1 NOL9 GTF2E1 HIF1AN ZNF778 VPS13B
ZNF568 MTO1 TLK2 ZKSCAN3 KSR2 KIAA1958 ZNF766 THAP6 ZBTB3 OLA1P3 ZNF624 ABRAXAS1 COG8 DOP1B FYTTD1 ALG11 RP11-169L17.3 BTBD7 FBXO36 GRHL2 PGCKA1 OAZ3 SMUG1 ZNF583 PMS2
IQANK1 MEIOC PIGX VWA5B1 CA5A SEPSECS PAAF1 KLHL36 TBC1D30 NMNAT1 MED13L RP11-77H9.1 WDR17 EFCAB11 OTUD7B ZNF556 SMIM31 TET3 ZNF483 PCDHA11 ACVR2B MRPS25 TUBD1 IZUMO1 RP11-111M22.2
MED9 UEVLD ACAP2 POU6F2 COX18 RNF115 ZNF891 MLYCD RP11-308D16.2 RAPGEF6 DNAJC22 ZNF28 AKAP5 ZBTB37 SAG FCF1 MTMR4 TPTE2P2 FBXW2 CEP97 NSD1 PCDHB16 MCF2L2 FBXO24 KCNB1
ICE2 IDO2 IREB2 AGO2 OR7D2 TCEANC CTD-2651B20.5 BNIP3P28 TMED8 PUS7L ZNF793 LRTOMT GABPB2 ZNF714 HINFP NAA25 LRCH3 SAR1B LRRC58 ZNF141 CHD6 GEMIN6 STXBP4 PNPO GLB1L3
DMXL2 GALC ZBED6 TMEM67 HYAL4 ZNF490 LETMD1 RPH3A ARID2 CFAP221 ZNF681 DNAJC14 ZNF716 STRBP AC090954.5 DTWD1 GMPS DCP2 TBCCD1 ZNF713 RBM28 HYDIN CCDC81 NR5A2 SFXN2
AP1G1 ZFP30 GALR1 LRRC37A9P PCCA HYCC2 TCF23 ATG2B CDHR4 E2F5 SPPL2A ZSCAN29 SBNO1 CHST6 OR51E2 SPRYD4 EMP2 TMC2 RP11-15G8.1 ZNF90P3 MANSC1 NGRN ABCB9 SERPINA10 RABGAP1
